Organism: Homo sapiens
Source: Harmonizome dataset TargetScan Predicted Nonconserved microRNA Targets
Set type: microRNA
Association: target gene-microRNA associations predicted using nonconserved miRNA seed sequences
Measurement: association by computational motif search

Genes (118):
ITGAM, FOSB, HDDC2, EOGT, SGCZ, GLB1L2, TOR1A, ZNF835, NME1, SYN1, KNCN, DES, PPP2R2C, GIPR, DEFB126, ARTN, FXYD7, SNX33, UGT3A1, C3orf62, PDE4B, ZFR2, SPATA12, MAPRE1, OOEP,
PEDS1-UBE2V1, PITX3, C16orf54, UBE2V1, KCNJ11, RGS16, RPP25, KBTBD12, CRIP2, ZNF714, DRP2, WTAP, MAP4K2, ZNF558, SOCS2, FIBCD1, ACHE, FGF17, TMEM201, YWHAB, HSPB7, RAB8B, TMEM156, HAS3, USP15,
ATG4B, SNCB, SH3GLB2, EHBP1L1, NUTM2D, VSTM2L, MID1, ASPH, AMOT, OGFOD2, SPRED3, GPRC5B, UCP3, CUTA, CDH23, PREX1, ADRA2B, ERP44, DIP2A, CD109, GM2A, MS4A1, MTTP, C8orf44, ANKRD13A,
ULK1, RASA4, HES7, TRNP1, SYT15, RS1, SLC41A1, IFNLR1, LY86, RAB3IP, MBOAT2, OLIG1, LRRC32, PRKACA, HRC, GAL3ST1, ADAMTS8, AANAT, STAT1, BPGM, FPGT-TNNI3K, ZBED1, GABBR1, MTSS2, TNNI3K,
NAB1, OBSL1, ARHGAP4, PRDM9, ESPN, KCNAB2, SULT4A1, UCMA, RAD18, ENO1, IRX2, SLC25A14, VASH1, OTUD4, TMEM98, DLG4, SIN3A, NFIX

Gene set: hsa-miR-542-5p
Link: http://www.targetscan.org/cgi-bin/targetscan/vert_70/targetscan.cgi?mirg=hsa-miR-542-5p
